HP_SOFT_TISSUE_SARCOMA
Homo sapiens, MSigDB 2026.2.Hs, Human Phenotype Ontology

Soft tissue sarcoma. A type of sarcoma (A connective tissue neoplasm formed by proliferation of mesodermal cells) that develops from soft tissues like fat, muscle, nerves, fibrous tissues, blood vessels, or deep skin tissues. [https://orcid.org/0000-0002-0736-9199]

Exact source: HP:0030448

Members (116):
- DCC (DCC netrin 1 receptor)
- PDGFRB (platelet derived growth factor receptor beta)
- MLH1 (mutL homolog 1)
- DICER1 (dicer 1, ribonuclease III)
- FOXC2 (forkhead box C2)
- FLNA (filamin A)
- TRIP13 (thyroid hormone receptor interactor 13)
- CDKN2A (cyclin dependent kinase inhibitor 2A)
- TGFBR2 (transforming growth factor beta receptor 2)
- PRLR (prolactin receptor)
- BAX (BCL2 associated X, apoptosis regulator)
- NF1 (neurofibromin 1)
- PTPN12 (protein tyrosine phosphatase non-receptor type 12)
- SPTBN1 (spectrin beta, non-erythrocytic 1)
- MLH3 (mutL homolog 3)
- PTPRJ (protein tyrosine phosphatase receptor type J)
- KRAS (KRas proto-oncogene, GTPase)
- COL1A1 (collagen type I alpha 1 chain)
- CHEK2 (checkpoint kinase 2)
- IFNG (interferon gamma)
- SMO (smoothened, frizzled class receptor)
- PDGFB (platelet derived growth factor subunit B)
- TP53 (tumor protein p53)
- NRAS (NRAS proto-oncogene, GTPase)
- FASLG (Fas ligand)
- SRC (SRC proto-oncogene, non-receptor tyrosine kinase)
- FAM20C (FAM20C golgi associated secretory pathway kinase)
- FGFR3 (fibroblast growth factor receptor 3)
- FAS (Fas cell surface death receptor)
- NF2 (NF2, moesin-ezrin-radixin like (MERLIN) tumor suppressor)
- PMS1 (PMS1 homolog 1, mismatch repair system component)
- FAM20A (FAM20A golgi associated secretory pathway pseudokinase)
- BAP1 (BRCA1 associated deubiquitinase 1)
- CCND1 (cyclin D1)
- SLC67A1 (solute carrier family 67 member 1)
- BUB3 (BUB3 mitotic checkpoint protein)
- APC (APC regulator of Wnt signaling pathway)
- ELMO2 (engulfment and cell motility 2)
- HRAS (HRas proto-oncogene, GTPase)
- PLA2G2A (phospholipase A2 group IIA)
- MSH2 (mutS homolog 2)
- DLC1 (DLC1 Rho GTPase activating protein)
- REST (RE1 silencing transcription factor)
- CDKN2B (cyclin dependent kinase inhibitor 2B)
- TRAF7 (TNF receptor associated factor 7)
- ATP6V1B2 (ATPase H+ transporting V1 subunit B2)
- PAX3 (paired box 3)
- MEN1 (menin 1)
- MAD1L1 (mitotic arrest deficient 1 like 1)
- PIK3CA (phosphatidylinositol-4,5-bisphosphate 3-kinase catalytic subunit alpha)
- SDHB (succinate dehydrogenase complex iron sulfur subunit B)
- ANTXR2 (ANTXR cell adhesion molecule 2)
- PTEN (phosphatase and tensin homolog)
- COL4A6 (collagen type IV alpha 6 chain)
- RAD54B (RAD54 homolog B)
- RSPRY1 (ring finger and SPRY domain containing 1)
- BRAF (B-Raf proto-oncogene, serine/threonine kinase)
- SDHA (succinate dehydrogenase complex flavoprotein subunit A)
- SSX1 (SSX family member 1)
- PRDM10 (PR/SET domain 10)
- COL4A5 (collagen type IV alpha 5 chain)
- TLR2 (toll like receptor 2)
- FH (fumarate hydratase)
- KIT (KIT proto-oncogene, receptor tyrosine kinase)
- PAX7 (paired box 7)
- PTCH2 (patched 2)
- MCC (MCC regulator of Wnt signaling pathway)
- PTPN11 (protein tyrosine phosphatase non-receptor type 11)
- SPRED1 (sprouty related EVH1 domain containing 1)
- TSC2 (TSC complex subunit 2)
- PRKAR1A (protein kinase cAMP-dependent type I regulatory subunit alpha)
- AXIN2 (axin 2)
- IL6ST (interleukin 6 cytokine family signal transducer)
- TERT (telomerase reverse transcriptase)
- PDE11A (phosphodiesterase 11A)
- CEP57 (centrosomal protein 57)
- CASP10 (caspase 10)
- SMARCB1 (SWI/SNF related BAF chromatin remodeling complex subunit B1)
- LRP1 (LDL receptor related protein 1)
- BUB1B (BUB1 mitotic checkpoint serine/threonine kinase B)
- BUB1 (BUB1 mitotic checkpoint serine/threonine kinase)
- MSH6 (mutS homolog 6)
- KCNN3 (potassium calcium-activated channel subfamily N member 3)
- EPCAM (epithelial cell adhesion molecule)
- AKT1 (AKT serine/threonine kinase 1)
- EP300 (EP300 lysine acetyltransferase)
- ASPSCR1 (ASPSCR1 tether for SLC2A4, UBX domain containing)
- ALK (ALK receptor tyrosine kinase)
- DHCR24 (24-dehydrocholesterol reductase)
- SOS1 (SOS Ras/Rac guanine nucleotide exchange factor 1)
- KCNH1 (potassium voltage-gated channel subfamily H member 1)
- SUFU (SUFU negative regulator of hedgehog signaling)
- PTCH1 (patched 1)
- SDHC (succinate dehydrogenase complex subunit C)
- NBN (nibrin)
- FOXO1 (forkhead box O1)
- PDGFRL (platelet derived growth factor receptor like)
- ZNF862 (zinc finger protein 862)
- FLT4 (fms related receptor tyrosine kinase 4)
- KRT17 (keratin 17)
- NOTCH3 (notch receptor 3)
- PLCD1 (phospholipase C delta 1)
- FLCN (folliculin)
- EPHB4 (EPH receptor B4)
- CDC73 (cell division cycle 73)
- KEAP1 (kelch like ECH associated protein 1)
- MTAP (methylthioadenosine phosphorylase)
- AURKA (aurora kinase A)
- MAP2K1 (mitogen-activated protein kinase kinase 1)
- CTNNB1 (catenin beta 1)
- TSC1 (TSC complex subunit 1)
- MDM2 (MDM2 proto-oncogene)
- SMARCE1 (SWI/SNF related BAF chromatin remodeling complex subunit E1)
- CDKN1B (cyclin dependent kinase inhibitor 1B)
- ABCA5 (ATP binding cassette subfamily A member 5)
- PMS2 (PMS1 homolog 2, mismatch repair system component)
